Organism: Homo sapiens
Source: Harmonizome dataset DISEASES Text-mining Gene-Disease Association Evidence Scores
Set type: disease
Association: gene-disease associations from automated text-mining of biomedical literature
Measurement: association by text-mining

Genes (192):
CHD7, PAX2, PAX6, VAX2, VAX1, GDF6, SNAP23, ALG2, VSX2, ATP6V1E1, DHX38, ZNF462, OTX2, GDF3, SHH, SOX2, STRA6, TCOF1, ABCB6, NRBP2, FOXI2, SRD5A3, SIX3, PHACTR4, TFAP2A,
KDM2B, INPP5E, HS6ST1, SALL2, C12orf57, CECR2, TBX5, CC2D2A, CEP290, UBXN11, ATOH7, BCOR, ZIC2, SNX6, CRYBA4, ZIC5, PTER, EAPP, TMEM67, FOXE3, CHD1L, CHD2, FRAS1, PITX2, ALDH1A3,
BMP4, NDST2, RALGAPA1, SNAP25, PQBP1, LAMB1, FLRT3, PTCH2, NPHP1, SIX6, HS6ST2, MAF, IL17RD, RPGRIP1L, UBR1, ADAMTSL4, PUF60, CRYAA, SMOC1, GCNT2, HESX1, RYBP, ASXL2, SOX11, BMP7,
LTO1, TMEM216, EYA2, PAX9, NPAS3, ARL13B, PPFIA1, SCRIB, YAP1, YARS1, FREM2, ABCG4, HOXA2, ARL3, MEIS2, PDE6D, ITSN1, ALDH7A1, LCA5, LRP6, NSMF, TBX22, FZD8, BHLHE22, FGF17,
MNX1, NDST1, FOXC1, CDON, SPRY4, MSX2, MITF, FBN2, FGF8, TENM1, TAC3, CRYGC, PLCB1, SLC25A18, MAPK9, SPTAN1, RDH12, FSHB, AGTR2, IGBP1, RD3, CDH2, TULP1, TBX1, TACR3,
SALL1, SDC2, CNGB3, SIX4, MFRP, IKBKG, KCNQ3, TRPS1, FGFR1, LHB, DLG3, SHANK3, CYS1, AHI1, CNTLN, PROKR2, SIX2, GJA8, CNGA3, AIPL1, CHST14, FGF3, NR2E3, GNRH1, SIL1,
RPGRIP1, YWHAE, FBN1, PAX3, COL4A4, DUSP6, FZD1, DHODH, VAPA, ADAM9, MED12, POMGNT1, ASPH, CYP1B1, PROK2, NRL, GUCY2D, SIRPA, EPHB2, CHM, SIX1, HMX1, EFNB2, KISS1, SALL4,
CRB1, HNF4A, PAFAH1B1, WWOX, LMO2, CTTN, GNRHR, FGFR2, ISL1, SEMA3A, MSX1, FGFR4, CRX, GLI3, ZEB2, WNT1, COL4A3

Gene list: coloboma
An eye disease characterized by missing pieces of tissue in structures that form the eye, such as the iris, retina, choroid or optic disc. (Human Disease Ontology, DOID_12270)
